Phenotype: decreased QRS amplitude
Species: Mus musculus
Database: Mouse Genome Informatics, Mammalian Phenotype annotations of single-gene genotypes
Description: reduction in the size (height or maximum displacement) of the largest-amplitude portion of the ECG, caused by currents generated when the ventricles depolarize prior to their contraction, suggesting ventricular excitation defects
Identifier: MP:0010394
Parent terms: is a abnormal QRS complex

Genes whose perturbation gives this phenotype (7):
- Mto1 (mitochondrial tRNA translation optimization 1): Mto1<Gt(G019A03)Wrst>/Mto1<Gt(G019A03)Wrst> PMID:25506927
- Gja1 (gap junction protein, alpha 1): Gja1<tm6.1(Gjb3)Kwi>/Gja1<tm6.1(Gjb3)Kwi> PMID:16449318; Gja1<tm3Gfi>/Gja1<+> PMID:18077386
- Foxp2 (forkhead box P2): Foxp2<tm1Woen>/Foxp2<tm1Woen> PMID:19490899
- Dsg2 (desmoglein 2): Dsg2<em1Spin>/Dsg2<em1Spin> PMID:36268721; Dsg2<em1Spin>/Dsg2<+> PMID:36268721
- Eya3 (EYA transcriptional coactivator and phosphatase 3): Eya3<Gt(W096D02)Wrst>/Eya3<Gt(W096D02)Wrst> PMID:19102749
- Sgcd (sarcoglycan, delta (dystrophin-associated glycoprotein)): Sgcd<tm1Kcam>/Sgcd<tm1Kcam> PMID:10481911
- Srsf5 (serine and arginine-rich splicing factor 5): Srsf5<em1Nju>/Srsf5<em1Nju> PMID:34622152
